Organism: Drosophila melanogaster
Source: Alliance of Genome Resources disease annotations
Evidence codes: IEA electronic annotation

Associated genes (1):
- Rbp (RIM-binding protein): implicated via orthology, IEA based on TSPOAP1 (Hsa)

Disease: dystonia 22, adult-onset
A dystonia characterized by focal dystonia or tremor and mild cognitive impairment that has material basis in homozygous missense mutation in the TSPOAP1 gene.
Identifier: DOID:0060967
Synonyms: DYT22AO
Parent terms: is a autosomal recessive disease; is a dystonia
